Vpu mediated degradation of CD4
Homo sapiens, Harmonizome dataset Reactome Pathways 2014

Link: http://www.reactome.org/PathwayBrowser/#/R-HSA-180534
Set type: pathway

Genes (51):
PSMA6, PSMD12, PSMC3, PSMD7, BTRC, PSMD1, PSMD6, PSMD10, PSMA4, PSMC2, PSMD8, SKP1, PSMF1, PSMB2, PSMB5, PSMC6, PSMA5, PSMB6, PSMD5, UBA52, PSMD13, PSMD14, PSMB1, PSME1, PSMB3,
CD4, PSMA7, PSMB10, PSMD3, PSMB7, PSME4, PSMB8, PSMD4, PSMA1, PSMB4, PSMC1, UBC, PSME2, PSME3, PSMA3, RPS27A, PSMC4, PSMA2, UBB, PSMC5, PSMB11, PSMB9, PSMD11, PSMD2, PSMA8,
PSMD9
